thiamin salvage III
Homo sapiens, HumanCyc, ConsensusPathDB

Genes (1):
- TPK1 (thiamin pyrophosphokinase 1)
